calcium:proton antiporter activity
Aspergillus nidulans FGSC A4, Gene Ontology annotations

Enables the transfer of a solute or solutes from one side of a membrane to the other according to the reaction: Ca2+(in) + H+(out) = Ca2+(out) + H+(in).

Identifier: GO:0015369
Synonyms: calcium:hydrogen antiporter activity
Parent terms: is a calcium:monoatomic cation antiporter activity; is a metal cation:proton antiporter activity
Aspect: molecular function
Evidence codes: IBA biological aspect of ancestor; IEA electronic annotation

Genes annotated directly: enables, IBA; IEA (5):
ANIA_00471, ANIA_05821, ANIA_06986, ANIA_07173, ANIA_07510
